GO term: polyphosphate biosynthetic process
Species: Saccharomyces cerevisiae S288C
Database: Gene Ontology annotations
Description: The chemical reactions and pathways resulting in the formation of a polyphosphate, the anion or salt of polyphosphoric acid.
Identifier: GO:0006799
Synonyms: polyphosphate anabolism; polyphosphate biosynthesis; polyphosphate formation; polyphosphate synthesis
Parent terms: is a polyphosphate metabolic process; is a biosynthetic process
Aspect: biological process
Evidence codes: IBA biological aspect of ancestor; IDA direct assay; IEA electronic annotation; IMP mutant phenotype

Genes annotated directly (5):
- VTC5 (Vtc5p): involved in, IMP PMID:27587415; IBA; IEA
- VTC4 (Vtc4p): involved in, IDA PMID:25315834; IMP PMID:27080106; IMP PMID:27252384; IDA PMID:37066886; 2 more
- VTC2 (vacuolar transporter chaperone): involved in, IMP PMID:27080106; IDA PMID:37066886; IBA; IEA
- VTC3 (vacuolar transporter chaperone): involved in, IDA PMID:25315834; IMP PMID:27080106; IBA; IEA
- VTC1 (Vtc1p): involved in, IDA PMID:25315834; IMP PMID:27252384; IDA PMID:37066886

Complexes and other annotated entities (2):
- Vacuolar transporter chaperone complex, VTC3 variant: involved in, IDA PMID:25315834
- Vacuolar transporter chaperone complex, VTC2 variant: involved in, IDA PMID:37066886
